# PMC10247733-41408 2023 863 MOESM2 ESM.pdf-577-ZNF630 ZNF630

Organism: Homo sapiens
Source: Enrichr library Rummagene transcription factors
Set type: gene sets mined from supplementary tables of open-access papers
Resource: https://rummagene.com/

Genes (28):
- ZNF136 (zinc finger protein 136)
- ZNF160 (zinc finger protein 160)
- ZNF347 (zinc finger protein 347)
- ZNF486 (zinc finger protein 486)
- ZNF506 (zinc finger protein 506)
- ZNF638 (zinc finger protein 638)
- ZNF639 (zinc finger protein 639)
- ZNF641 (zinc finger protein 641)
- ZNF644 (zinc finger protein 644)
- ZNF646 (zinc finger protein 646)
- ZNF648 (zinc finger protein 648)
- ZNF652 (zinc finger protein 652)
- ZNF653 (zinc finger protein 653)
- ZNF654 (zinc finger protein 654)
- ZNF655 (zinc finger protein 655)
- ZNF664 (zinc finger protein 664)
- ZNF665 (zinc finger protein 665)
- ZNF667 (zinc finger protein 667)
- ZNF668 (zinc finger protein 668)
- ZNF672 (zinc finger protein 672)
- ZNF679 (zinc finger protein 679)
- ZNF683 (zinc finger protein 683)
- ZNF687 (zinc finger protein 687)
- ZNF688 (zinc finger protein 688)
- ZNF689 (zinc finger protein 689)
- ZNF722 (zinc finger protein 722)
- ZNF735 (zinc finger protein 735)
- ZNF880 (zinc finger protein 880)

Study: PMC10247733
